ZNF667 (zinc finger protein 667)
Homo sapiens, ChEA3 tissue library, adipose

Content: genes co-expressed with the factor in samples of this tissue

Co-expressed genes (300):
CCDC30, ZNF470, ZSCAN30, ZNF670-ZNF695, EFHC1, GADL1, SPEF2, MTRFR, ALG11, TCAF2, ZNF814, MYLK3, AKR1B15, CCDC125, ODF2L, INTU, UNC80, INO80C, VPS13B, GALR1, ZNF347, ZNF471, CYB5R5, ZNF587, CCDC122,
TTC34, FGF13, FBXL2, PDE6A, GLB1L3, C4BPB, CYB5R4, ZNF675, TEX9, CAPS2, ACSM2A, ZNF585B, AGO3, ERVW-1, CFAP69, NPAP1, LINC02898, ZNF264, RBM28, TCEANC2, ZNF519, POTEC, NOPCHAP1, SLFN12L, SMAD2,
KIAA2012, AC008072.1, HTRA4, ZNF493, REL, XRCC2, AL023806.1, ATP10B, MPV17L, ABI2, TYW5, KCNV1, KYNU, ZNF660, UGT1A1, BEST3, MBD5, EYS, TPH2, SHPRH, NRDE2, RDH16, OPRM1, CHP2, WDPCP,
RP11-124L9.2, RPAP2, RP11-455G16.1, ADGRF1, OLA1P3, SPINK9, GOLGB1, HYKK, ARHGEF9, TBC1D32, CFAP251, ZNF429, AK9, DPY19L2P2, SFT2D2, RP11-484L7.2, SLC60A2, PATE4, ZNF674, PEAK1, FBXO15, PRDM7, DENND2C, ANXA13, CTD-2311M21.2,
ZNF665, ZKSCAN3, ANKRD36BP2, EPPIN, UBN2, B4GALNT2, TUT4, FRK, STK33, ANKLE1, ANKRD20A19P, CTCFL, ZNF431, ZNF713, FAM228B, TNFRSF9, IYD, PGM5P2, POTEI, ZFP42, ABCC9, GRM6, FAM47E, MDM4, FAM227A,
HELB, ZC3H11D, RP11-169L17.3, LRRC57, NBPF9, SLC35E3, RP11-386I23.1, C12orf60, ACSM2B, CCDC144A, HTN1, SLC30A4, ANKRD36B, QTRT2, RNFT2, GOSR1, CMSS1, C12orf76, TSPAN19, BCAS3, SSBP2, CCDC90B, NEDD4, GABPB2, KMT2A,
ASB3, BDP1, C2orf81, TMEM236, FMO5, SHISA9, USF3, ZNF549, C2CD3, DDHD1, MCF2L2, HSD17B2, CYP3A5, SPDYE16, SLC27A5, MYORG, PCDHB13, BAZ2B, CSMD3, RP11-10O17.1, SCAI, NOS1, ZNF708, SRD5A1, FUT2,
LDHAL6CP, ZNF292, ZNF562, PLEKHA5, CNOT4, TFPI, PCM1, RP11-188C12.2, ST8SIA5, PDZD9, WTIP, CTD-2554C21.2, DNAH7, PHF3, ALOX12P2, MAP3K13, PCBD2, CNKSR3, RP11-536C10.3, RP11-646I6.3, SLC6A20, ATXN3, GOLGA8R, SPTLC3, CPLANE1,
LGSN, KIF6, IGFL4, DRC8, STK3, CFLAR, ZNF7, SACK1F, FBXL20, ALMS1, ADAM32, HTN3, RP11-203I2.2, ZNF208, CCDC171, MYCBPAP, ADGRD2, KCNA7, ZNF440, CHMP1B2P, GIGYF2, ASH1L, EP400P1, WHAMMP3, OR7D2,
RP11-9J18.1, ZNF611, ASB4, MIPOL1, BCAS4, RP11-44D5.1, ZNF714, SERPINA10, RASEF, NF1, TRMT10B, PEX26, HELZ, PABPC1P11, TSEN2, ZNF486, ZNF141, FAM241A, PPP5D1P, CCDC169, ZNF773, KMT2C, DNAJC10, MAB21L3, EFCAB6,
FAM106A, ZNF793, ZC3H14, PCDHA4, NFX1, RP5-1000K24.2, LIN28A, CEACAM8, DLEU1, KCNJ6, CCL28, NCMAP, L3MBTL1, ZNF439, ALPK1, KAT6B, ZNF555, AKAP9, THAP6, FIRRM, OPRD1, HYPK, KPNA5, LPP, FSIP2,
ATF7IP, FBXW12, NWD1, ACSBG1, UTRN, PXYLP1, SPATA6L, KLRD1, SLC13A4, SEC14L6, RP1-274L7.4, POU2AF1, IQCF3, ZNF280D, SMG1, MAGI2, ZNF542P, AC079753.4, ZNF737, SYNRG, RPS6KA5, MAPKAPK5, CTD-2206N4.4, RP1-76C18.1, CLASP2
